embryonic/larval anterior midgut
Drosophila melanogaster, FlyBase phenotype annotations (phenotypic class, or the anatomical structure affected)

Anterior region of the embryonic/larval midgut.

Identifier: FBbt:00001883
Synonyms: anterior embryonic/larval midgut; anterior larval midgut
Parent terms: is a anterior endoderm derivative; is a gut section; part of embryonic/larval midgut; part of larval caeca region

Genes whose perturbation gives this phenotype (11):
- Rok (Rho kinase): Rok<2> (embryonic stage 17, male limited) PMID:20553709; Rok<2> (embryonic stage 15, male limited) PMID:20553709; Rok<2> (embryonic stage 16, male limited) PMID:20553709
- fkh (fork head): fkh<6> (embryonic stage) PMID:8948580
- sqh (spaghetti squash): sqh<AX3> (embryonic stage 17, male limited) PMID:20553709; sqh<AX3> (embryonic stage 16, male limited) PMID:20553709; sqh<AX3> (embryonic stage 15, male limited) PMID:20553709
- zip (zipper): zip<4> (embryonic stage 17) PMID:20553709; zip<2> (embryonic stage 17) PMID:20553709; zip<4> (embryonic stage 15) PMID:20553709; 3 more
- tin (tinman): tin<346> PMID:17915206
- chic (chickadee): chic<221> (embryonic stage 17) PMID:20553709; chic<221> (embryonic stage 15) PMID:20553709; chic<221> (embryonic stage 16) PMID:20553709
- puc (puckered): puc<E69> PMID:17915206; puc<GS16811> PMID:17915206
- Delta (delta): Delta<I79> (embryonic stage) PMID:28305500
- Mef2 (Myocyte enhancer factor 2): Mef2<113> PMID:16171793
- bin (biniou): bin<I1> PMID:17915206
- gbb (glass bottom boat): gbb<2> (embryonic stage) PMID:10353905; gbb<1> (embryonic stage) PMID:10353905
